Organism: Homo sapiens
Source: KEA3, mentha library
Content: binding partners from mentha

Interacting proteins (76):
- VPS16 (VPS16 core subunit of CORVET and HOPS complexes)
- HIP1R (huntingtin interacting protein 1 related)
- UBE2N (ubiquitin conjugating enzyme E2 N)
- CKAP5 (cytoskeleton associated protein 5)
- MTHFR (methylenetetrahydrofolate reductase)
- HOOK2 (hook microtubule tethering protein 2)
- STAG1 (STAG1 cohesin complex component)
- RELCH (RAB11 binding and LisH domain, coiled-coil and HEAT repeat containing)
- NF1 (neurofibromin 1)
- SMC2 (structural maintenance of chromosomes 2)
- PBXIP1 (PBX homeobox interacting protein 1)
- PTPN11 (protein tyrosine phosphatase non-receptor type 11)
- EXOC7 (exocyst complex component 7)
- HSP90AB1 (heat shock protein 90 alpha family class B member 1)
- XPOT (exportin for tRNA)
- EIF2B3 (eukaryotic translation initiation factor 2B subunit gamma)
- EIF4G3 (eukaryotic translation initiation factor 4 gamma 3)
- CAND2 (cullin associated and neddylation dissociated 2 (putative))
- TBC1D9 (TBC1 domain family member 9)
- ALK (ALK receptor tyrosine kinase)
- PKM (pyruvate kinase M1/2)
- UBE2V1 (ubiquitin conjugating enzyme E2 V1)
- EXOC8 (exocyst complex component 8)
- IQCB1 (IQ motif containing B1)
- USP34 (ubiquitin specific peptidase 34)
- STK17B (serine/threonine kinase 17b)
- SMG9 (SMG9 nonsense mediated mRNA decay factor)
- SAAL1 (serum amyloid A like 1)
- AP3M1 (adaptor related protein complex 3 subunit mu 1)
- UBA1 (ubiquitin like modifier activating enzyme 1)
- ARMC9 (armadillo repeat containing 9)
- NCAPH2 (non-SMC condensin II complex subunit H2)
- PEX19 (peroxisomal biogenesis factor 19)
- EIF2B5 (eukaryotic translation initiation factor 2B subunit epsilon)
- MTMR14 (myotubularin related protein 14)
- DYM (dymeclin)
- RRP1 (ribosomal RNA processing 1)
- SMG8 (SMG8 nonsense mediated mRNA decay factor)
- CTDSP2 (CTD small phosphatase 2)
- GBF1 (golgi brefeldin A resistant guanine nucleotide exchange factor 1)
- TPTE (transmembrane phosphatase with tensin homology)
- DYNC2H1 (dynein cytoplasmic 2 heavy chain 1)
- ACOT9 (acyl-CoA thioesterase 9)
- DUSP14 (dual specificity phosphatase 14)
- EXOC5 (exocyst complex component 5)
- GPN3 (GPN-loop GTPase 3)
- EIF2B4 (eukaryotic translation initiation factor 2B subunit delta)
- EXOC6B (exocyst complex component 6B)
- GTPBP3 (GTP binding protein 3, mitochondrial)
- SMURF1 (SMAD specific E3 ubiquitin protein ligase 1)
- SMG1 (SMG1 nonsense mediated mRNA decay associated PI3K related kinase)
- LRBA (LPS responsive beige-like anchor protein)
- GSDME (gasdermin E)
- SLC39A11 (solute carrier family 39 member 11)
- DIAPH3 (diaphanous related formin 3)
- MIGA1 (mitoguardin 1)
- HAUS7 (HAUS augmin like complex subunit 7)
- HSP90AA1 (heat shock protein 90 alpha family class A member 1)
- RINT1 (RAD50 interactor 1)
- MAP3K1 (mitogen-activated protein kinase kinase kinase 1)
- NOP9 (NOP9 nucleolar protein)
- WDR13 (WD repeat domain 13)
- ELMO2 (engulfment and cell motility 2)
- NCAPD3 (non-SMC condensin II complex subunit D3)
- EIF2B2 (eukaryotic translation initiation factor 2B subunit beta)
- AARS2 (alanyl-tRNA synthetase 2, mitochondrial)
- FAM114A2 (family with sequence similarity 114 member A2)
- NUCB1 (nucleobindin 1)
- KNTC1 (kinetochore associated 1)
- TNPO2 (transportin 2)
- XPO4 (exportin 4)
- BTAF1 (B-TFIID TATA-box binding protein associated factor 1)
- OPA1 (OPA1 mitochondrial dynamin like GTPase)
- KIF14 (kinesin family member 14)
- HEATR3 (HEAT repeat containing 3)
- LTN1 (listerin E3 ubiquitin protein ligase 1)

Kinase: EPHA1 (EPH receptor A1)
